# TCF23 (transcription factor 23)

Organism: Homo sapiens
Source: ChEA3 tissue library, all tissues
Content: genes co-expressed with the factor in samples of this tissue

Co-expressed genes (300):
RP11-307A17.2, ZBTB8B, CA5A, RP5-1000K24.2, ZBTB8A, TSLIG3C, TRIM73, C2orf92, USHBP1, AP4S1, YWHAQP5, PKD1L2, ZNF793, C5AR2, ZNF716, CRX, ZNF556, AP006285.1, AP006285.2, FAM221A, C2orf81, HCAR1, SLC35E3, MORN3, AC156455.2,
CTC-281F24.3, CTD-2521M24.4, TMEM213, PDE6A, ZNF713, OPRD1, CFAP97D1, OLA1P3, MCF2L2, OR7D2, SAG, MPV17L, OPA3, BCAS4, GABPB2, RPS6KA5, ZNF674, P2RX5-TAX1BP3, MTND4P30, ZNF70, ZBTB25, AC016712.1, RILPL1, MTFMT, IZUMO2,
NPFFR1, ATP1A4, PPP5D1P, RP11-286N22.8, ADGRD2, CATSPERG, ZNF99, GTF2IRD2, NUGGC, FOXL2NB, RP11-515E23.1, RP11-2I17.1, CMB9-22P13.1, LRRC57, KB-1980E6.2, GTF2IP7, AC110926.4, ZNF665, GEMIN6, RP11-551L14.4, OLA1P2, CYP3A43, HINFP, STRC, RP11-15G8.1,
POLN, CCDC122, TMEM192, CFAP74, TMEM105, PCDHGA8, CEACAM22P, SLC9A4, PDE4C, NCMAP, ZNF891, PCDHB1, KCTD19, TLCD2, SLC25A16, KCNG4, ZNF726, C4orf36, RAD51D, C15orf40, IHO1, RP11-566K19.12, RP11-111M22.2, LHFPL5, MANSC1,
RP11-1016B18.1, CNR2, STMND1, CYP27C1, TSPAN10, ZNF843, ZNF383, IDO2, ZNF774, FBXO48, DOCK8-AS1, TMEM266, SPRYD4, ASPA, ZNF785, C6orf141, MPLKIP, ZNF382, CRPPA, KLHL33, C1orf167, AC019109.1, F2RL3, HERC2P5, AC111200.2,
AC073065.3, CYB5R5, CABP4, XPNPEP3, HERC2P8, ZNF527, RP11-229P13.2, SEC14L6, CCNB3P1, PRR19, RP11-586D19.1, RP11-570L14.1, TRAPPC2, INO80C, WNT9B, CDKL5, FAAP24, AC010287.1, POU5F2, LRRC36, PEX26, RP11-44D5.1, DISP2, WTIP, PCDHA4,
AC074019.2, RP11-347C12.3, SH2D3A, CHST12, STPG1, ZNF506, PCDHA9, PLA2G2C, HELB, CATSPERB, RP11-169L17.3, HRH4, FBXO27, CATSPER2, TCEANC2, CTD-2547L16.3, RP11-266L9.1, RP11-153I24.5, ZNF347, CA5B, SPATA6L, RP5-961K14.2, OTUD6A, BCL2L14, ZKSCAN3,
RP11-455G16.1, ASB18, TAF8, AGO3, RP11-44F14.1, FAM227A, ZNF26, TRMT10B, TERB1, ACBD7, ZNF850, GSTO2, TRIM72, AL354828.2, HAP1, ZNF554, SLC19A4P, RP11-153M7.3, CEP112, PAAF1, RNF125, PLA2G4C, ZNF969P, SLC36A2, HTN1,
VWA5B1, RP11-648O15.1, BNIP3P37, CCDC38, FUT2, SLC52A1, CFAP69, SLC26A8, RPP14, TBXA2R, KIR3DX1, ZNF835, MKRN9P, MYCBPAP, MOGAT3, TSLIG1, KCNA7, LRMDA, ABHD1, RP11-74M13.4, TMPRSS11BNL, MRPS17P1, CATIP, ACKR2, FAM153CP,
TMEM236, DHODH, CA6, ZDHHC24, ARHGAP28, TOGARAM2, PTGR2, IL12RB1, AP003068.18, DMAC2L, PDZD7, FAM228B, METTL2B, HMGB1P8, KRTAP9-6, ZNF471, FFAR4, ZNF431, UBXN2A, DAPK2, KCNV1, CERS5, PSPN, RP4-701O16.5, ZIK1P1,
MDS2, GNRHR2, NOS1, RHBG, ZNF557, C9orf85, RP11-77H9.1, SPIRE2, GPR82, CTB-134H23.3, ZNF445, RNFT2, NMNAT1, RPS6P20, RP1-34L19.1, CFAP92, DDX50P1, BNIP3P28, AC005176.2, FLJ42102, CTC-543D15.1, RP11-231P20.2, CCDC30, CRYBB2P1, BCL2L15,
EFCAB11, ZNF829, ZNF169, AACS, ZNF626, IGHVII-30-43, SMIM31, ZNF8, ZNF396, WHAMMP3, ACOT11, ZNF283, RP11-266I3.1, TOR1AIP2, LYRM4, SPRED3, CCDC150, HYPK, PKD2L2, GRM6, SLC27A5, DRC8, RP11-617J18.1, ODAPH, GSDMA
